mitochondrial inner boundary membrane
Saccharomyces cerevisiae S288C, Gene Ontology annotations

The portion of the mitochondrial inner membrane that is not invaginated to form cristae. The inner boundary membrane lies parallel to the outer membrane.

Identifier: GO:0097002
Synonyms: inner bounding mitochondrial membrane
Parent terms: is a cellular anatomical structure; part of mitochondrial inner membrane
Aspect: cellular component
Evidence codes: IDA direct assay; IEA electronic annotation

Genes annotated directly (4):
- AFG3 (AAA family ATPase AFG3): located in, IDA PMID:19019989; IEA
- MGM1 (dynamin-related GTPase MGM1): is active in, IDA PMID:27849155 | located in, IDA PMID:19505460
- OXA1 (membrane insertase OXA1): located in, IDA PMID:22513091
- YTA12 (m-AAA protease subunit YTA12): located in, IDA PMID:19019989; IEA
